Organism: Canis lupus familiaris
Source: Gene Ontology annotations
Aspect: molecular function
Evidence codes: IEA electronic annotation

Genes annotated directly (1):
- GULO (gulonolactone (L-) oxidase): enables, IEA

GO term: D-arabinono-1,4-lactone oxidase activity
Catalysis of the reaction: D-arabinono-1,4-lactone + O2 = dehydro-D-arabinono-1,4-lactone + H2O2 + H+.
Identifier: GO:0003885
Parent terms: is a oxidoreductase activity, acting on the CH-OH group of donors, oxygen as acceptor
